Phenotype: tracheal metamere 9
Species: Drosophila melanogaster
Database: FlyBase phenotype annotations (phenotypic class, or the anatomical structure affected)
Description: Segmental unit of the tracheal system that is mainly found in abdominal segment 7.
Identifier: FBbt:00005034
Synonyms: Tr9
Parent terms: is a dorsal ectoderm derivative; is a abdominal tracheal metamere
Child terms with annotated genes: embryonic/larval dorsal tracheal branch 9 (2); embryonic/larval ganglionic tracheal branch 9 (2)

Genes whose perturbation gives this phenotype (2):
- apn (apnoia): apn<43> (second instar larval stage) PMID:30892787; apn<1> (second instar larval stage) PMID:30645584
- bnl (branchless): bnl<00857> (embryonic stage) PMID:8978613

Further genes annotated to more specific terms (3):
- tkv (thickveins)
- unpg (unplugged)
- esg (escargot)
